Curated Gene Ontology annotations of one organism
Evidence codes: IDA direct assay; ISS sequence or structural similarity; TAS traceable author statement

2 iron, 2 sulfur cluster binding (molecular function, GO:0051537)
- dntAc (2,4-dinitrotoluene dioxygenase system, large oxygenase component): enables, ISS
- dntAb (2,4-dinitrotoluene dioxygenase system, ferredoxin component): enables, ISS
- dntAa (2,4-dinitrotoluene dioxygenase system ferredoxin--NAD(+), reductase component): enables, ISS

FAD binding (molecular function, GO:0071949)
- dntAa: enables, ISS

ferredoxin-NAD+ reductase activity (molecular function, GO:0008860)
- dntAa: enables, IDA PMID:8759857

naphthalene 1,2-dioxygenase activity (molecular function, GO:0018625)
- dntAc: enables, ISS

oxidoreductase activity, acting on paired donors, with incorporation or reduction of molecular oxygen, NAD(P)H as one donor, and incorporation of two atoms of oxygen into one donor (molecular function, GO:0016708)
- dntAc: enables, TAS PMID:8759857

Organism: Burkholderia sp. RASC
